PMC12754461-ab-25-0268-Supplementary-4.pdf-25-MYB_MYB
Homo sapiens, Harmonizome dataset Rummagene Transcription Factor Associations 2026

Study: PMC12754461
Set type: transcription factor
Association: gene-transcription factor associations from automated text-mining of biomedical literature
Measurement: association by text-mining

Genes (16):
ITGB3, MUC6, COBL, HSPB1, GSDME, GUCY1A2, USP13, KCNV1, SOCS3, SCAMP1, KBTBD3, MEOX1, PLXND1, COLEC11, LUZP2, FAM219A
